# regulation of membrane depolarization during cardiac muscle cell action potential

Organism: Canis lupus familiaris
Source: Gene Ontology annotations
Aspect: biological process
Evidence codes: IBA biological aspect of ancestor; IEA electronic annotation

Any process that modulates the frequency, rate or extent of membrane depolarization during a cardiac muscle cell action potential.

Genes annotated directly (2):
- CAV3 (caveolin 3): involved in, IEA
- SLMAP (sarcolemma associated protein): involved in, IBA; IEA

Identifier: GO:1900825
Parent terms: is a regulation of membrane depolarization during action potential
Regulates: regulates membrane depolarization during cardiac muscle cell action potential
Child terms with annotated genes: negative regulation of membrane depolarization during cardiac muscle cell action potential (1)
